GO term: negative regulation of isotype switching
Species: Homo sapiens
Database: Gene Ontology annotations
Description: Any process that stops, prevents, or reduces the frequency, rate or extent of isotype switching.
Identifier: GO:0045829
Synonyms: down regulation of isotype switching; down-regulation of isotype switching; downregulation of isotype switching; negative regulation of class switch recombination; negative regulation of class switching; negative regulation of isotype switch recombination
Parent terms: is a negative regulation of immunoglobulin production; is a negative regulation of immunoglobulin mediated immune response; is a regulation of isotype switching; is a negative regulation of DNA recombination; is a negative regulation of B cell activation; is a negative regulation of developmental process
Regulates: negatively regulates isotype switching
Aspect: biological process
Evidence codes: IEA electronic annotation; ISS sequence or structural similarity

Genes annotated directly (1):
- PARP3 (poly(ADP-ribose) polymerase family member 3): involved in, ISS; IEA
